Organism: Bos taurus
Source: Gene Ontology annotations
Aspect: molecular function
Evidence codes: IEA electronic annotation

Genes annotated directly (1):
- AGMAT (agmatinase (putative)): enables, IEA

GO term: guanidinopropionase activity
Catalysis of the reaction: 3-guanidinopropanoate + H2O = beta-alanine + urea.
Identifier: GO:0047972
Parent terms: is a hydrolase activity, acting on carbon-nitrogen (but not peptide) bonds, in linear amidines
